GO term: positive regulation of mononuclear cell proliferation
Species: Gallus gallus
Database: Gene Ontology annotations
Description: Any process that activates or increases the frequency, rate or extent of mononuclear cell proliferation.
Identifier: GO:0032946
Synonyms: up regulation of mononuclear cell proliferation; up-regulation of mononuclear cell proliferation; upregulation of mononuclear cell proliferation
Parent terms: is a regulation of mononuclear cell proliferation; is a positive regulation of leukocyte proliferation
Regulates: positively regulates mononuclear cell proliferation
Child terms with annotated genes: positive regulation of lymphocyte proliferation (44)
Aspect: biological process
Evidence codes: IEA electronic annotation

Genes annotated directly (2):
- IL12A (interleukin 12A): involved in, IEA
- IL12B (interleukin 12B): involved in, IEA

Further genes annotated to more specific terms (42):
A0A3Q2TUG5, A0A8V0XN35, A0A8V0YJ50, ANXA1, BCL2, BCL6, CD276, CD28, CD38, CD3E, CD74, CD81, CLCF1, EPHB2, FADD, FGF10, HHLA2, IGF1, IGF2, IGFBP2, IL15, IL18, IL2RA, IL6ST, JAK2,
MIF, MSH6, NCK1, NCKAP1L, NFATC2, P01875, PMS2, PTPN22, PTPRC, RASAL3, SASH3, SHH, TFRC, TRAF6, TYK2, VAV3, ZNF335
